# metalloaminopeptidase activity

Organism: Homo sapiens
Source: Harmonizome dataset GO Molecular Function Annotations 2023
Set type: molecular function
Association: gene-molecular function associations from curated gene annotations
Measurement: association by literature curation

Catalysis of the hydrolysis of N-terminal amino acid residues from a polypeptide chain by a mechanism in which water acts as a nucleophile, one or two metal ions hold the water molecule in place, and charged amino acid side chains are ligands for the metal ions. (Gene Ontology, GO_0070006)

Genes (20):
- LTA4H (leukotriene A4 hydrolase)
- LVRN (laeverin)
- RNPEPL1 (arginyl aminopeptidase like 1)
- ENPEP (glutamyl aminopeptidase)
- XPNPEP3 (X-prolyl aminopeptidase 3)
- MMP14 (matrix metallopeptidase 14)
- METAP1 (methionyl aminopeptidase 1)
- ANPEP (alanyl aminopeptidase, membrane)
- TRHDE (thyrotropin releasing hormone degrading enzyme)
- MMP17 (matrix metallopeptidase 17)
- NPEPPS (aminopeptidase puromycin sensitive)
- RNPEP (arginyl aminopeptidase)
- ERAP2 (endoplasmic reticulum aminopeptidase 2)
- LNPEP (leucyl and cystinyl aminopeptidase)
- XPNPEP1 (X-prolyl aminopeptidase 1)
- MMP16 (matrix metallopeptidase 16)
- LOC440434
- ERAP1 (endoplasmic reticulum aminopeptidase 1)
- METAP1D (methionyl aminopeptidase type 1D, mitochondrial)
- MMP15 (matrix metallopeptidase 15)

Link: http://amigo.geneontology.org/amigo/term/GO:0070006
